Organism: Homo sapiens
Source: DisGeNET, all sources
Class: Disease or Syndrome

Score below 0.1, mostly text-mined (7):
- ESR1 (estrogen receptor 1)
- AMH (anti-Mullerian hormone)
- BMP7 (bone morphogenetic protein 7)
- IFNG (interferon gamma)
- IL7 (interleukin 7)
- PLF (Pulmonary function)
- LINC02605 (long independently transcribed non-coding RNA 2605)

Disease: Degenerative spondylolisthesis
UMLS: C0264184
